Gene set: H3K9me3 Brain Hippocampus Middle
Species: Homo sapiens
Database: Enrichr library Epigenomics Roadmap HM ChIP-seq
Set type: genes marked by a histone modification in a cell type, from ChIP-seq
Resource: http://www.roadmapepigenomics.org/

Genes (130):
ADAM3A AKR1D1 ARHGAP39 ASB18 BMP15 CHODL CRP CSRP3 CWH43 CYP2F1 CYP2F2P DEFB115 DIO2 DIO3 DOCK2 DSC3 FLG2 FRG1 GIMAP1 GIMAP5 GSDMC GSPT2 HOXA2 HOXD10 HOXD3
IDH3G IL1RAPL2 IL36B KIR2DL1 KIR2DL2 KIR2DL3 KIR2DL4 KIR2DL5A KIR2DL5B KIR2DP1 KIR2DS1 KIR2DS2 KIR2DS3 KIR2DS4 KIR2DS5 KIR3DL1 KIR3DL2 KIR3DL3 KIR3DP1 KIR3DS1 KLF14 KRTAP12-2 KRTAP12-3 KRTAP2-1 KRTAP2-2
KRTAP2-3 KRTAP2-4 KRTAP7-1 LHX8 MAGT1 MIR105-1 MIR105-2 MIR127 MIR362 MIR379 MIR411 MIR433 MIR500A MIR500B MIR767 NKAPL NKX6-1 OR10AD1 OR10H3 OR10H4 OR10J5 OR13A1 OR1F1 OR1F2P OR2AT4
OR4B1 OR4C6 OR52B4 OR5M11 OTP PATE4 PCDHB1 PCDHB2 PCDHB4 PCDHB5 PCDHB6 PCP4L1 PHOX2B POM121L2 PRSS38 RANBP17 RASEF RDH16 RIMBP2 SDR42E1 SEL1L2 SERPINA9 SHANK2 SLC13A5 SLC28A3
SLFN12 SLFN12L SSR4 TAB3 TAF1 TAF1L TARM1 TAS2R19 TAS2R20 TAS2R30 TAS2R31 TAS2R33 TAS2R36 TAS2R43 TAS2R45 TAS2R46 TAS2R50 TBX20 TMEM132B TUBA3C TUBA3D VAC14 XCR1 ZCCHC12 ZCCHC18
ZCWPW2 ZNF418 ZNF729 ZNF880 ZPBP2
